Organism: Homo sapiens
Source: Harmonizome dataset GeneRIF Biological Term Annotations
Set type: biological term
Association: gene-biological term associations from literature-supported statements describing functions of genes
Measurement: association by literature curation

Genes (156):
AKT1, ALOX15, ATF3, ATM, BAD, BAX, BCL2, BCL3, BCL6, BIRC7, BMI1, CADM1, CASP3, CCL17, CCL20, CCNA2, CCNB1, CCR7, CD163, CD274, CD68, CD7, CD99, CDKN2A, CDKN2C,
CFLAR, CHEK2, CMIP, CNR1, CSF1, CSF1R, CT45A1, CTNNB1, CXCL16, CYB5B, CYBB, CYLD, DIABLO, DNAJB1, EBF1, EIF2S1, EIF4E, ENPP2, ESR1, ESR2, FAS, FCER2, FGFR2, FOXO1, FOXO3,
FOXP3, FSCN1, FUT4, FYN, GATA3, GLI3, GRB2, GSTA1, GSTP1, GSTT1, GZMB, HIF1A, HLA-A, HLA-E, HOXB9, HPSE, HSF1, HSPA4, ID2, ID4, IFNG, IGF1R, IGF2BP3, IL10, IL18,
IL2, IL21, IL3RA, IL4, IL4R, IL6, IRF4, ITGB3, JAK2, JUN, JUNB, KLF4, KLHDC8B, LAG3, LGALS1, LGALS3, LTA, LYN, MAP3K14, MAP3K7, MAPK7, MIR135A1, MIXL1, MMP9, MNX1,
MRTFA, MTHFR, MUM1, NFKB1, NFKBIA, NFKBIE, NKX2-1, NOTCH1, NPAT, PAX5, PDCD1, PDCD1LG2, PDGFRA, PIK3CD, PIK3CG, POU2AF1, POU2F2, PRAME, PRDM1, PTGS2, PTPN1, REL, RELB, S1PR1, SDC1,
SEC31A, SLC2A1, SLC2A3, SOCS1, SPI1, STAT3, STAT5B, STAT6, SYK, TBX21, TIMP2, TJP1, TNF, TNFAIP3, TNFRSF1A, TNFRSF1B, TNFRSF8, TNFRSF9, TP53, TP63, TRA, TRAF3, TUBB3, UGT1A1, ULK1,
VDR, VEGFA, WT1, XPC, ZBTB7A, ZHX2

Gene list: hodgkin
